# Pulmonary Atelectasis

Organism: Homo sapiens
Source: Rat Genome Database disease ontology annotations
Evidence codes: IAGP association of genotype and phenotype

Absence of air in the entire or part of a lung, such as an incompletely inflated neonate lung or a collapsed adult lung. Pulmonary atelectasis can be caused by airway obstruction, lung compression, fibrotic contraction, or other factors.

Genes annotated directly (3):
- DNAH11 (dynein axonemal heavy chain 11): IAGP from ClinVar PMID:25741868
- DNAH5 (dynein axonemal heavy chain 5): IAGP from ClinVar PMID:25741868
- ELN (elastin): IAGP from ClinVar PMID:28492532

Further genes annotated to more specific terms (1):
- SALL1 (spalt like transcription factor 1)

Identifier: DOID:9004372
Synonyms: Atelectases; Atelectasis; Compression Atelectases; Compression Atelectasis; Compression Pulmonary Atelectases; Compression Pulmonary Atelectasis
Parent terms: is a lung disease
Child terms with annotated genes: middle lobe syndrome (1)
